# ZNF524 (zinc finger protein 524)

Organism: Homo sapiens
Source: ChEA3 tissue library, colon
Content: genes co-expressed with the factor in samples of this tissue

Co-expressed genes (300):
ALKBH7, FBXL15, LAMTOR4, MRPL54, FASTK, GTPBP6, PIGQ, MAP2K2, GNB2, TSR3, STK11, PGLS, SLC66A2, ALDH16A1, SELENOO, EDF1, TMEM250, ARF5, HIGD2A, INO80B-WBP1, INAFM1, VPS28, MPND, CEMP1, RNPEPL1,
NSUN5P2, SSNA1, UBXN6, ECI1, RASSF7, RP4-583P15.15, HEXD, PAXX, MAP3K11, CISD3, COMTD1, NAPRT, NDUFB7, FBXW5, FITM1, RHOT2, AC002398.9, JTB, MOB2, TMEM129, ZNF865, AURKAIP1, NDUFS6, STX10, SSU72,
SLC33A2, ARFGAP2, RFNG, ARRDC1, MRPL41, BTBD2, PRADC1, USF2, ZFTRAF1, FAM229A, ARPC4, FAM89B, MVB12A, C1orf159, IRF3, CDC34, EGLN2, AL513523.1, AL513523.2, VPS51, CENPB, SHARPIN, ADAT3, CTD-2192J16.22, SPRN,
TBC1D10B, GSDMD, AKR7A2, NME3, EEFSEC, RABL6, TADA3, RP4-583P15.14, MCRS1, ARL6IP4, RALY, UCK1, ITPA, TMEM259, MRPL28, TAFAZZIN, RAB4B, NT5C, ADAP1, UNC93B1, CD2BP2, NELFB, GPAA1, ABHD17A, MBD3,
MIB2, SSBP4, TRIR, CDC42EP5, RPL18, SCAND1, CTA-963H5.5, MYPOP, PFDN5, NFKBIL1, CTC-260F20.3, PRR14, CTD-2369P2.12, RXRB, ESRRA, STARD10, SLC25A28, TEX264, PYGO2, RAB40C, PPP1R35, BAX, LFNG, CTBP1, AMDHD2,
PPP6R2, CORO1B, PGAP6, CTDSP1, TMED1, CH507-9B2.3, KIAA2013, LSM10, VPS26B, DUS1L, ATP5F1D, SLC25A1, TMEM160, TLE5, LDLRAP1, BRI3, FLOT1, CYB561D2, TOP3BP1, KLHDC3, NAGPA, NADK, RPS19BP1, ERI3, VPS4A,
BIN1, TMEM115, VPS37C, RNF31, HDAC10, CSNK1G2, EMC10, NOXA1, CLPP, SMPD2, ADPRS, NR2F6, MARCHF9, AC104534.3, NR1H2, PXMP2, FPGS, AC012314.1, AC012314.2, AC012314.3, AC012314.4, AC012314.5, AC012314.6, RBM10, HACL2,
PLA2G4B, ATG4B, ZACN, ZNF358, MPG, KLF16, CDIPT, MXD4, RP11-2C24.9, PRELID1, ZNF513, CSK, RPL3P4, ORAI1, DBNL, APRT, B4GALT7, EFHD2, DNLZ, NDUFA13, OGFR, LMAN2, RHBDD3, LENG9, ENKD1,
EML3, DOC2GP, ACADS, RPP21, HDDC3, MAN1B1, ATP6V0B, SAMD1, PNKP, SCO2, PPP1R37, RETREG2, SDF4, TEDC1, TAF10, ZBTB42, UBE2J2, REX1BD, TNK2, PHETA1, TNIP2, WASH6P, EIF6, RP11-274B21.3, ZNF784,
RPS11, FAU, TALDO1, TMEM203, RP11-435I10.4, SDHAF2, ZBTB22, C11orf68, DGKZ, MZT2B, GMEB2, MTFP1, RFXANK, OXLD1, NOP53, MAF1, FO538757.1, IRF2BP1, HPS1, FAAP100, METRNL, UBXN1, HSD17B8, SLC38A10, PCED1A,
TPRG1L, OGFOD3, PLEKHJ1, BTBD6, AP5Z1, COX4I1, DCST2, RING1, LRRC45, WFIKKN1, FZR1, RAB1B, USP21, DGKQ, CCM2, AIP, ITPK1, DNPEP, VPS16, TXN2, ZNF768, RXRA, REXO1, FLOT2, SARS2,
PARP10, RPS6KA1, PCP2, YJU2B, SCRN2, WASHC1, LRFN4, ABHD12, ARPC1B, GRK2, ZNF444, CCS, RNH1, NAXD, MBOAT7, ATXN7L3, TMEM86B, ATG4D, POLL, RPS9, NENF, GPX1, PPP2R3B, CAPN15, DPP7
